neutropenia
Homo sapiens, Harmonizome dataset GeneRIF Biological Term Annotations

Set type: biological term
Association: gene-biological term associations from literature-supported statements describing functions of genes
Measurement: association by literature curation

Genes (72):
MDM2, UGT1A1, CDA, MASP2, RECQL4, SLC45A2, SOCS3, TLR4, IFNG, BIRC5, ACKR1, ABCC2, FCGR3A, C3, TNFRSF11B, TNFSF10, TLR8, STAT3, PLAUR, ITPA, XRCC1, TP53, CRP, BRCA2, GFI1,
TPMT, ABCB1, ERCC1, UGT1A, TNF, LEF1, VPS45, ELANE, USB1, KRAS, HAX1, FCN2, GATA2, IL10, G6PC3, TREM1, DCK, AP3B1, TCIRG1, TLR7, CSF3R, BRCA1, XRCC3, HLA-DQB1, SLCO1B3,
DPYD, CAMP, LAMA5, KRT19, CALCA, MBL2, NPPB, NRAS, CSF3, ERCC2, AK2, RUNX1, IL6, CXCL8, BCL2, WAS, TGFB1, MIF, VPS13B, IFNL3, CYP3A5, CLPB
